microRNA set: Kidney Diseases
Species: Homo sapiens
Database: miEAA, MNDR precursor

microRNAs (12):
- hsa-mir-203a
- hsa-mir-664a
- hsa-mir-151a
- hsa-mir-451a
- hsa-mir-1184-1
- hsa-mir-124-3
- hsa-mir-371a
- hsa-mir-124-2
- hsa-mir-663a
- hsa-mir-509-1
- hsa-mir-1972-1
- hsa-mir-486-1
